TIMMDC1
Homo sapiens, miEAA, miRTarBase mature

microRNAs (3):
- hsa-miR-3189-5p
- hsa-miR-4323
- hsa-miR-17-3p
